estradiol valerate
Homo sapiens, DSigDB

Evidence: PubChem bioassay activity

Targets (7):
- NR3C1 (nuclear receptor subfamily 3 group C member 1): Potency 9.5205 uM
- ADRB2 (adrenoceptor beta 2)
- AR (androgen receptor): Ratio Potency (uM) 0.239145 uM; Ratio Potency (uM) 4.09255 uM; Potency 4.7308 uM; Potency 5.3538 uM
- IDH1 (isocitrate dehydrogenase (NADP(+)) 1): Potency 20.5962 uM
- KCNE1 (potassium voltage-gated channel subfamily E regulatory subunit 1)
- KCNQ1 (potassium voltage-gated channel subfamily Q member 1)
- ESR1 (estrogen receptor 1): Potency 0.0006 uM; Ratio Potency (uM) 0.00064799 uM
